# pheochromocytoma/paraganglioma syndrome 3

Organism: Mus musculus
Source: Alliance of Genome Resources disease annotations
Evidence codes: IEA electronic annotation

A paraganglioma characterized by the development of neuroendocrine tumors, usually in adulthood that has material_basis_in heterozygous mutation in the SDHC gene.

Associated genes (1):
- Sdhc (succinate dehydrogenase complex, subunit C, integral membrane protein): implicated via orthology, IEA based on SDHC (Hsa)

Identifier: DOID:0061218
Synonyms: extraadrenal pheochromocytoma and cervical paraganglioma; familial extraadrenal pheochromocytoma; familial glomus tumors 3; hereditary extraadrenal paragangliomas; Paragangliomas 3; PGL3
Parent terms: is a Hereditary Paraganglioma-Pheochromocytoma Syndromes
